Organism: Mus musculus
Source: Mouse Genome Informatics, Mammalian Phenotype annotations of single-gene genotypes

Genes whose perturbation gives this phenotype (13):
- Smad4 (SMAD family member 4): Smad4<tm1Cxd>/Smad4<tm1Cxd> PMID:9520423
- Thbd (thrombomodulin): Thbd<tm2Rdr>/Thbd<tm2Rdr> PMID:12579195
- Nodal (nodal growth differentiation factor): Nodal<TgR(MPSVNeo)413.dRob>/Nodal<TgR(MPSVNeo)413.dRob> PMID:1879365
- Tfap2c (transcription factor AP-2, gamma): Tfap2c<tm1.1Hsc>/Tfap2c<tm1.1Hsc> PMID:11940672; Tfap2c<tm1Will>/Tfap2c<tm1Will> PMID:12015300
- Chm (CHM Rab escort protein): Chm<tm1Jvdh>/Chm<+> PMID:15242790; Chm<tm1Jvdh>/Y PMID:15242790
- Tfdp1 (transcription factor Dp 1): Tfdp1<tm1Lili>/Tfdp1<tm1Lili> PMID:12588846
- Hand1 (heart and neural crest derivatives expressed 1): Hand1<tm1Jcc>/Hand1<tm1Jcc> PMID:9500551
- Gnpnat1 (glucosamine-phosphate N-acetyltransferase 1): Gnpnat1<tm1Mak>/Gnpnat1<tm1Mak> PMID:11013212
- Mtor (mechanistic target of rapamycin kinase): Mtor<tm1.1Koz>/Mtor<tm1.1Koz> PMID:15485918
- Bptf (bromodomain PHD finger transcription factor): Bptf<Gt(A012C04)Wrst>/Bptf<Gt(A012C04)Wrst> PMID:18794365
- Pnpla6 (patatin-like phospholipase domain containing 6): Pnpla6<tm1Mos>/Pnpla6<tm1Mos> PMID:14749382
- Rtel1 (regulator of telomere elongation helicase 1): Rtel1<tm1Pml>/Rtel1<tm1Pml> PMID:15210109
- Nf2 (neurofibromin 2): Nf2<tm1Tyj>/Nf2<tm1Tyj> PMID:9171370

Phenotype: small ectoplacental cone
reduced size of the thickened trophoblast of the blastocyst in rodents that becomes the fetal portion of the placenta
Identifier: MP:0002584
Synonyms: small epamniotic cone
Parent terms: is a abnormal ectoplacental cone morphology
